# ZNF558 (zinc finger protein 558)

Organism: Homo sapiens
Source: ChEA3 tissue library, osteoblast
Content: genes co-expressed with the factor in samples of this tissue

Co-expressed genes (300):
ZNF135, RGL4, CMTR2, NPIPB4, RAPGEF2, TARBP1, SPIN3, SECISBP2, BRD10, NOTCH2, ZSCAN29, NR2C2, ARHGAP32, ZBTB40, SMG1, GON4L, ZNF224, NBPF12, AGO4, LRRC37A16P, KIAA0753, RALGAPB, NSD3, ULK2, PTPRG,
RALGAPA1, UHRF2, WDR35, WDR11, MIA3, ARHGEF12, SP1, ZNF441, DCAF17, DOP1A, FAM13B, HECTD1, KIDINS220, ZNF12, PIKFYVE, INPP4A, RP4-777O23.3, MPDZ, PEX1, TEP1, ZNF594, KANSL3, ZNF655, PLEKHM3, RIMKLB,
SPG11, TP53BP1, ZKSCAN8, ZNF559, ZNF621, ADD3, SPTAN1, SEL1L, MKLN1, UBR2, RABGEF1, ZNF615, ZFP3, LURAP1L, ACOX2, RAB11FIP1P1, ANO8, NBPF1, RP11-23J9.7, TK2, KRIT1, CAMSAP2, ZNF44, UBE4A, REV1,
UVSSA, RBM39, RUFY3, KIAA0232, PTPN21, ZNF662, SPIRE1, MAP3K2, ZNF577, DSTNP1, ZNF354C, WASH5P, RP11-295P9.13, OGA, SESTD1, GLG1, ZNF623, TGFBR1, ZXDC, UBR4, FNBP4, NCOA2, UBN2, TTBK2, SCARB2,
ARHGEF11, SETX, ZNF418, PER3, LATS1, RBM5, CASD1, QRICH2, PIGG, MON2, ZNF189, PAXBP1, GPCPD1, CEP164, NR1D2, SPTBN1, ZNF333, ZNF132, ZNF334, ZC3H11A, CROT, STRIP1, ZNF300, YTHDC2, GALNT12,
SLC35F4, TEAD1, MTMR11, SAMD9L, ALPK2, ZFYVE16, TBC1D19, IARS1, GPBP1L1, ZFP28, TRAPPC11, FKBP9, INTS3, TRAPPC10, DHX32, ZNF84, SIK3, MAP1A, ZFP62, BTAF1, SOS2, RNF146, BRAF, ATXN7, ANKIB1,
OR2C3, TAF1, USP34, CYP1B1, FGF14, HPS4, ZNF75D, FBN1, PCNX4, SGMS2, AKAP11, TMEM43, FAN1, TASOR2, TRPA1, ZNF638, BMS1P4, VPS36, SH3YL1, DSTYK, POMT1, SLC9A5, HYDIN2, EFCAB13, ELP1,
MYSM1, MINDY4, RBM33, FHIP1B, ZNF318, ATRN, HEATR5B, NAPEPLD, CCNT2, ZBTB37, BMPR2, ZFP90, ZNF45, PLEKHG4, IFITM10, TMEM87A, TRAPPC8, ZNF780B, AF011889.5, FAM20B, DNAH1, DDHD1, IQSEC1, CACNA1C, ZKSCAN1,
FHIP2A, AHNAK, ZNF33A, ZNF700, CRYZP1, ZBTB14, SHISAL1, SH3GL1P1, WDFY3, C21orf140, NF1, GTF2I, PLGLB1, ITSN2, KMT2C, SH3BP5, SYT2, VPS8, ANKMY1, FYRD1, TTC21A, CPLANE1, NPHP3, ZNF518A, ZXDB,
POGK, INO80, SIPA1L1, PLXNA1, PPM1A, SPIN1, NHLRC3, ZNF529, ANKRD17, LPGAT1, ZNF225, TNKS, RNPC3, SLC23A2, RAPH1, SUN1, OSMR, ETAA1, FAT4, MED23, ZNF248, DMTF1, PEAK1, THBS2, RNF139,
ZNF234, NR2E3, KIF27, USP24, FKBP15, ANKRD29, ZNF417, MED13, TTC14, BMS1P2, FBXW2, ZNF182, KIRREL1, VDAC1P8, TM9SF2, RP11-295K3.1, INO80D, VPS13D, ELK4, ADAMTS10, VPS50, TBC1D5, SUPT7L, RAF1, RELCH,
SNX30, MTMR3, ZNF81, SNX13, ASH1L, SPAG9, HMBOX1, ARHGAP21, ANAPC4, ZNF112, ZNF134, WDR27, ZYG11B, PPIEL, NKTR, ZDHHC21, CDK13, ZBTB43, BICRAL, PAN3, KIAA1671, ZNF10, SERAC1, NHS, EXOC6B
